Organism: Saccharomyces cerevisiae
Source: YeastEnrichr library GO Cellular Component 2018
Set type: genes annotated to a Gene Ontology cellular component

Genes (38):
AGE1, ANY1, ARL1, ATG27, ATX2, CDC50, CHS5, CLC1, DNF3, DOP1, DRS2, GCS1, GGA1, GGA2, GLO3, GYP6, KEX1, KEX2, LSB6, MON2, NEO1, NHX1, PIK1, SEC7, SMF2,
SNC1, SNC2, STE13, SYS1, TLG1, TLG2, TRS120, TRS130, TRS33, TRS65, VPS74, YNR048W, YPT31

Gene set: trans-Golgi network (GO:0005802)
